Organism: Xenopus tropicalis
Source: Alliance of Genome Resources disease annotations
Evidence codes: IEA electronic annotation

Associated genes (1):
- prkcd (protein kinase C delta): implicated via orthology, IEA based on PRKCD (Hsa)

Disease: autoimmune lymphoproliferative syndrome type 3
An autoimmune lymphoproliferative syndrome that has material basis in homozygous mutation in the PRKCD gene on chromosome 3p21.
Identifier: DOID:0110119
Synonyms: ALPS3; autoimmune lymphoproliferative syndrome type III; AUTOIMMUNE LYMPHOPROLIFERATIVE SYNDROME, TYPE III CAUSED BY MUTATION IN PRKCD; PRKCD-RELATED CONDITION
Parent terms: is a autosomal recessive disease; is a common variable immunodeficiency; is a autoimmune lymphoproliferative syndrome
